Organism: Rattus norvegicus
Source: miEAA, GO Annotations indirect mature

microRNAs (2):
- rno-miR-1-3p
- rno-miR-27a-3p

microRNA set: negative regulation of cell growth involved in cardiac muscle cell development (GO:0061052)
